# neurodevelopmental disorder with spasticity and poor growth

Organism: Homo sapiens
Source: GenCC gene-disease validity submissions

Genes (1):
- UFC1 (ubiquitin-fold modifier conjugating enzyme 1): limited (autosomal recessive, Ambry Genetics); strong (autosomal recessive, Labcorp Genetics (formerly Invitae)) PMID:27431290 PMID:29868776; strong (autosomal recessive, PanelApp Australia) PMID:29868776 PMID:30552426; definitive (autosomal recessive, G2P) PMID:29868776

Identifier: MONDO:0060752
